Collecting duct-intercalated cell (type B), Kidney
Homo sapiens, CellMarker 2.0

Papers: How Many Cell Types Are in the Kidney and What Do They Do. Annual review of physiology 2021 (PMID 34843404)
Tissue: Kidney
Condition: normal

Marker genes (3):
- HMX2 (H6 family homeobox 2): review (PMID 34843404)
- SLC26A4 (solute carrier family 26 member 4): review (PMID 34843404)
- SPINK8 (serine peptidase inhibitor Kazal type 8 (putative)): review (PMID 34843404)
